Organism: Homo sapiens
Source: DSigDB
Evidence: ChEMBL activity

Targets (5):
- MAPT (microtubule associated protein tau): Potency 15848.9 nM
- CYP2C9 (cytochrome P450 family 2 subfamily C member 9): AC50 794.33 nM; AC50 5011.87 nM; Potency 5011.9 nM; Potency 794.3 nM
- CYP2D6 (cytochrome P450 family 2 subfamily D member 6 (gene/pseudogene)): AC50 1584.89 nM; Potency 1584.9 nM
- CYP2C19 (cytochrome P450 family 2 subfamily C member 19): AC50 5011.87 nM; Potency 5011.9 nM
- TP53 (tumor protein p53): Potency 25118.9 nM; Potency 31622.8 nM; Potency 15848.9 nM

Compound: (+)-NIGULDIPINE
